Musculoskeletal Pain
Homo sapiens, Rat Genome Database disease ontology annotations

Discomfort stemming from muscles, LIGAMENTS, tendons, and bones.

Identifier: DOID:9005228
Synonyms: Musculoskeletal Pains
Parent terms: is a muscular disease; is a Pain
Child terms with annotated genes: Myalgia (44)
Evidence codes: EXP inferred from experiment; ISO sequence orthology

Genes annotated directly (5):
- COMT (catechol-O-methyltransferase): EXP from CTD PMID:25218601
- ESR1 (estrogen receptor 1): EXP from CTD PMID:25218601
- GCH1 (GTP cyclohydrolase 1): EXP from CTD PMID:25218601
- IL10 (interleukin 10): ISO PMID:28628078
- IL10RA (interleukin 10 receptor subunit alpha): ISO PMID:28628078

Further genes annotated to more specific terms (44):
FGD4, STT3A, NSD2, ANKRD11, PTPN11, RPS6KA3, TANGO2, TNXB, ACADS, MYO18B, DMD, LAMA2, SCAF4, CACNA1S, TGFB2, SYNE1, PGK1, MLIP, SLC2A1, GAA, EFEMP1, FRMPD4, HADHA, COL4A1, MEFV,
XIRP2, SCN9A, CCDC78, SPOP, NDUFS4, PYROXD1, USH2A, MT-CO3, CLCN4, ALPL, SBF1, COL5A1, ANO5, RYR1, DTNA, FLNC, COL2A1, PTEN, KCNA1
